# OOSP family (OOSP)

Organism: Homo sapiens
Source: HGNC gene groups

Members (6):
OOSP3, PLAC1, OOSP2, OOSP1, OOSP4B, OOSP4A

Identifier: HGNC group 1631
